Organism: Homo sapiens
Source: Enrichr library COVID-19 Related Gene Sets 2021
Set type: gene sets from coronavirus studies: infection signatures, host interactors and screen hits
Resource: https://maayanlab.cloud/covid19/

Genes (432):
AADAC, AARD, ABCA2, ABCA4, ABCC2, ABCC8, ABTB1, ABTB3, ACADSB, ACE, ACE2, ACSS2, ACVR1C, ADAMTS18, ADAMTS2, ADARB2, ADCY1, ADHFE1, AGBL5, AJAP1, AKR1C2, ALAD, ALDH1A2, ALDH3A2, ALDH3B1,
ALOX15, AMHR2, AMIGO1, AMOT, AMY2B, ANK1, ANKMY1, ANKRD34A, ANKRD6, ANKS4B, ANO1, ANXA13, ANXA9, APBA1, APLP2, AQP1, ARHGAP6, ARRB1, ARRDC4, ARX, ASAH1, ASIC1, ASXL3, ATP13A4, ATP1A1,
ATP6V1B1, ATP7B, ATP8A2, B4GALNT2, BBS2, BCAS1, BEND6, BHMT, BNIP3L, BTD, C1QTNF6, CA2, CAB39L, CABLES2, CARNS1, CASR, CCDC121, CCDC141, CCDC152, CCDC154, CCNG1, CD177, CDC42BPG, CDH12, CDH17,
CDH18, CDH22, CDHR1, CDKL1, CERK, CHRNA2, CLDN19, CLDN9, CLN8, CMBL, CNNM1, CNNM3, CNTNAP3, CNTNAP3B, COL21A1, COL6A6, CPEB1, CREB3L3, CROT, CSF1R, CTH, CTNNA2, CTNND2, CTSE, CXXC5,
CYP1A1, CYP39A1, DAPK1, DBT, DCC, DDIT4L, DDX43, DGKG, DIO1, DIRAS2, DKK1, DNAJC28, DNMT3B, DPP4, DSCAML1, DUSP9, EDARADD, EEIG1, ENTPD3, EPB41L1, EPHA4, EPHX1, EPHX2, ERP27, EZH1,
F7, FABP1, FAM107B, FAM117A, FAM131B, FAM20A, FAN1, FASN, FBN3, FBP2, FFAR1, FGFR2, FGFR3, FITM2, FLRT2, FMN2, FOXE1, FRAT1, FREM1, FRRS1L, FRZB, G6PC2, GABRP, GADL1, GAS2,
GATM, GCK, GEM, GLUL, GLYCTK, GNAO1, GNAZ, GPD1, GPR157, GPR158, GPR160, GRB14, GRIN3A, GSTA1, GSTA2, HCN2, HCN4, HEPACAM2, HEPH, HHLA2, HMGCR, HMGCS2, HOXD8, HPGD, HR,
HS3ST4, HTR1D, IDH1, IDI1, IGDCC3, IGSF9, IL21R, ILDR2, IQSEC1, IQSEC2, ITGA11, ITLN2, ITM2A, IYD, JARID2, KANK2, KCNH2, KCNH5, KCNH6, KCNJ16, KCNK16, KCNK3, KCNMA1, KIAA0513, KL,
KLHL24, KLHL4, KRT1, KY, LAMA1, LAMA3, LCT, LDB1, LDLRAD1, LGI1, LGI3, LIPC, LMX1B, LPAR4, LRAT, LRRC17, LRRIQ3, LYPD6, MAFB, MAOB, MAP3K15, MAP3K3, MAP6, MATN2, MCOLN3,
MEP1A, METTL24, MGAT3, MMP11, MMP17, MMRN1, MPHOSPH8, MSS51, MTHFR, MTSS1, MTUS2, MXI1, MYLK3, MYO1A, MYO7A, MYRF, NAALAD2, NAT1, NCAM1, NCK2, NDRG1, NEFL, NEFM, NHERF4, NKX6-1,
NREP, NTN4, NXPH2, OCA2, OGDHL, OPRK1, OSBP2, OSBPL1A, PACRG, PAIP2B, PAMR1, PANK1, PAX6, PBX3, PCSK2, PCSK5, PCSK6, PCSK9, PDGFRB, PDK4, PDP2, PDZK1, PEG10, PELI3, PER3,
PFKFB2, PFN4, PIPOX, PITX2, PKD1L2, PKHD1L1, PKLR, PLA2G10, PLAT, PLCG2, PLCL2, PLCXD3, PNPLA3, PPM1N, PRRT1, PRSS12, PSAPL1, PSG9, PTGDR2, PTGER2, PTGER3, PTPRN2, PZP, RAB11FIP4, RAB26,
RAB39B, RAB4A, RAP1GAP, RARB, RASGRF1, RBBP8NL, RERG, RGS6, RHBDL1, RHOU, RIMS4, RNASE1, RNF125, RNF128, SALL1, SBK1, SCARA3, SCD5, SCN4B, SCNN1G, SCRT1, SEC14L5, SEC22C, SEMA4G, SERPINI1,
SEZ6L, SFRP5, SGSM1, SH3BGRL2, SH3BP5, SH3GL2, SH3RF2, SH3YL1, SLC14A2, SLC15A2, SLC17A4, SLC18A1, SLC1A1, SLC26A3, SLC27A6, SLC29A3, SLC30A10, SLC30A2, SLC30A8, SLC35F4, SLC38A3, SLC40A1, SLC44A5, SLC6A4, SLC7A8,
SLC7A9, SLC8A3, SLC9A2, SLC9A4, SLC9A5, SLCO2B1, SLX4IP, SMPD3, SMPDL3A, SNED1, SPOCK2, SPOCK3, SPON1, SPTSSB, SRCIN1, SRGAP3, SSTR1, SSTR2, SSTR3, ST3GAL6, STC1, STON1, STX3, STXBP1, SULT2A1,
SUMF1, SYBU, SYCP2, SYT17, SYT2, SYTL5, TBL1Y, TCF24, TMEM119, TMEM139, TMEM231, TMEM38B, TMEM97, TMPRSS4, TMT1A, TMTC4, TNFRSF10D, TOM1L2, TPBGL, TPPP, TSC22D3, TSPAN2, TSPAN7, TTC33, TTC8,
TUBB1, UBE2V1, UGT1A1, UGT2A3, UGT2B15, UGT2B7, UNC93A, UPB1, UPK2, USP30, USP6, VAV3, VEGFA, VIL1, VSIG1, VSTM2A, WDPCP, WDR19, WNT7B, YPEL1, ZBTB7C, ZC3H10, ZFP14, ZG16, ZNF132,
ZNF333, ZNF354A, ZNF385D, ZNF501, ZNF516, ZNF862, ZYG11A

Gene list: 500 genes down-regulated by SARS-CoV-2 in human Organoids cells from GSE154613
Study: GSE154613
